Transcription factor: ZNF598 (zinc finger protein 598, E3 ubiquitin ligase)
Species: Homo sapiens
Database: ChEA3, ARCHS4 co-expression library
Content: the 300 genes whose expression follows the factor's most closely across public RNA-seq samples

Co-expressed genes (300):
U2AF2, SCRIB, MAZ, INTS1, CLUH, PRRC2A, CAPN15, IRAK1, NACC1, TRIM28, VARS1, ATAD3A, TRAF7, PRKCSH, ERF, PRPF19, DAZAP1, HNRNPL, PCNX3, NELFB, SCAF1, MTA1, LMNB2, EEF2, HNRNPUL1,
TMEM259, RAVER1, FBRSL1, MYBBP1A, UPF1, PPP6R1, PIEZO1, SF3A2, FBXL19, HDGF, EIF4G1, SLC4A2, HCFC1, ARHGDIA, INPPL1, GCN1, DUS1L, SMG5, DVL1, CHERP, KDM5C, BAG6, MOGS, PES1, INCENP,
CENPB, DDX54, ATXN2L, KLF16, REXO1, FBRS, BOP1, ZNF512B, CARM1, CPSF1, TAOK2, MTA2, PRR12, ANAPC2, GANAB, ZNF865, LRRC59, TELO2, AKT1S1, RECQL4, PKN1, STRN4, LONP1, REPIN1, CIC,
NCLN, SLC2A4RG, SART1, CSNK1G2, AKT1, ARFGAP1, ZNF787, NOC2L, GNB2, DHX37, SYMPK, RANGAP1, DCAF15, KMT2B, SNRNP70, RAB35, HNRNPAB, GATAD2A, SF1, TTLL12, ZDHHC8, SSRP1, SBF1, ANKRD52, NCOR2,
POLD1, IRF2BP1, ZNF768, CAD, SETD1A, EIF3B, UBTF, POLRMT, PKD1P1, ILF3, SZRD1, CIZ1, HIRA, SRRT, RNF40, TNRC18, DNM2, NDOR1, PSMD3, UBE2M, TCF3, MGAT4B, SENP3, NEURL4, SLC25A10,
ACTN4, SUPT6H, WIZ, BCL9L, SH3GL1, SF3A1, POM121, SLC7A1, SLC1A5, AP3D1, GIPC1, RPS2, INO80E, SEC16A, APH1A, PTPN23, YBX1, ALYREF, RCC2, ZC3H7B, RPS6KA4, ENTR1, THOP1, OGFR, MLLT1,
CHTF18, NOP9, PHRF1, SDF4, RPL8, WDR5, PKN3, ACIN1, MAFK, ZNF777, ADAM15, EIF5A, INF2, PPP1R14B, ATXN7L3, LARP1, BTBD2, SNAPC4, FUS, SACK1H, MBD3, TSSK5P, LRFN4, BLTP2, ZNF282,
SMARCD2, TKT, ZMIZ2, CEP170B, GTF3C1, E2F1, CLASRP, STK11, MAP2K2, KIFC1, RAI1, USP5, PLXNB2, UBALD1, CNOT3, SRRM2, XAB2, CLCN7, YKT6, SEPTIN9, SBNO2, CTDNEP1, IPO4, PKMYT1, PRPF8,
PTPA, H2AX, PPP1R12C, SREBF2, MYBL2, EIF3C, PLCB3, HNRNPUL2-BSCL2, PPP1R9B, SREBF1, SND1, GSK3A, UBQLN4, FAM120A, HSF1, TAF15, ATN1, UBE2S, NOL6, KHSRP, FLII, ATP13A1, CLPTM1L, EDC4, CCAR2,
LMNB1, MINK1, NUP210, UBA1, CPSF7, PKM, GIGYF1, ITPR3, ARHGEF2, RPL7A, NIBAN2, RPL23AP42, FLNA, LENG8, NCAPD2, ABL1, DDX11, SLC52A2, P4HB, PLEC, LZTS2, MYH9, FSCN1, SAPCD2, CDT1,
MAPKAPK2, USP19, RAD23B, ESRRA, ATF4, SF3B2, CNOT12, RNF187, LSM14B, KPNB1, SRCAP, SLC27A4, PGAP6, FKBP4, TBC1D9B, POLE, PABPC4, LMF2, GRINA, RPS2P5, SNRPA, DOT1L, EIF4H, B4GALT2, RAB1B,
KMT2D, CHPF2, RHOT2, GLYR1, SEC61A1, RCC1, TRAP1, RPUSD1, TACC3, AGRN, FOXM1, SKI, MARK2, TRAF4, CDC42EP1, ELK1, H1-10, SAMD1, GIT1, CAPNS1, ZDHHC5, HYOU1, MEN1, PDAP1, RAB5C
